Gene set: HP_ABNORMAL_CELL_MORPHOLOGY
Species: Homo sapiens
Database: MSigDB 2026.2.Hs, Human Phenotype Ontology
Description: Abnormal cell morphology. Any anomaly of cell structure. []
Exact source: HP:0025461

Members (100):
- ACD (ACD shelterin complex subunit and telomerase recruitment factor)
- ACTA1 (actin alpha 1, skeletal muscle)
- ACTC1 (actin alpha cardiac muscle 1)
- ACTN2 (actinin alpha 2)
- ADSS1 (adenylosuccinate synthase 1)
- ALG14 (ALG14 UDP-N-acetylglucosaminyltransferase subunit)
- ALG2 (ALG2 alpha-1,3/1,6-mannosyltransferase)
- ALPK3 (alpha kinase 3)
- ATXN2 (ataxin 2)
- CACNA1S (calcium voltage-gated channel subunit alpha1 S)
- CASQ1 (calsequestrin 1)
- CDC20 (cell division cycle 20)
- CFL2 (cofilin 2)
- CHEK1 (checkpoint kinase 1)
- COA5 (cytochrome c oxidase assembly factor 5)
- COX11 (cytochrome c oxidase copper chaperone COX11)
- CRYAB (crystallin alpha B)
- DNAJC21 (DnaJ heat shock protein family (Hsp40) member C21)
- DOLK (dolichol kinase)
- DPAGT1 (dolichyl-phosphate N-acetylglucosaminephosphotransferase 1)
- DSP (desmoplakin)
- EMD (emerin)
- EXOC3L2 (exocyst complex component 3 like 2)
- FBXO43 (F-box protein 43)
- FHL1 (four and a half LIM domains 1)
- FLNC (filamin C)
- GFPT1 (glutamine--fructose-6-phosphate transaminase 1)
- GMPPB (GDP-mannose pyrophosphorylase B)
- GNE (glucosamine (UDP-N-acetyl)-2-epimerase/N-acetylmannosamine kinase)
- GYG1 (glycogenin 1)
- GYS1 (glycogen synthase 1)
- HNRNPA1 (heterogeneous nuclear ribonucleoprotein A1)
- KBTBD13 (kelch repeat and BTB domain containing 13)
- KLHL24 (kelch like family member 24)
- KLHL40 (kelch like family member 40)
- KLHL41 (kelch like family member 41)
- KPNA7 (karyopherin subunit alpha 7)
- KY (kyphoscoliosis peptidase)
- LIG3 (DNA ligase 3)
- LMOD2 (leiomodin 2)
- LMOD3 (leiomodin 3)
- MB (myoglobin)
- MDM4 (MDM4 regulator of p53)
- MOS (MOS proto-oncogene, serine/threonine kinase)
- MYH2 (myosin heavy chain 2)
- MYH7 (myosin heavy chain 7)
- MYO18B (myosin XVIIIB)
- MYOT (myotilin)
- MYPN (myopalladin)
- NDUFB3 (NADH:ubiquinone oxidoreductase subunit B3)
- NEB (nebulin)
- NEFL (neurofilament light chain)
- NHEJ1 (non-homologous end joining factor 1)
- NLRP2 (NLR family pyrin domain containing 2)
- NLRP5 (NLR family pyrin domain containing 5)
- NLRP7 (NLR family pyrin domain containing 7)
- NOP10 (NOP10 ribonucleoprotein)
- NOTCH2NLC (notch 2 N-terminal like C)
- ORAI1 (ORAI calcium release-activated calcium modulator 1)
- PABPN1 (poly(A) binding protein nuclear 1)
- PADI6 (peptidyl arginine deiminase 6)
- PANX1 (pannexin 1)
- PARN (poly(A)-specific ribonuclease)
- PATL2 (PAT1 homolog 2)
- PEX6 (peroxisomal biogenesis factor 6)
- PGAM2 (phosphoglycerate mutase 2)
- PNPLA2 (patatin like domain 2, triacylglycerol lipase)
- POLG (DNA polymerase gamma, catalytic subunit)
- POT1 (protection of telomeres 1)
- PYROXD1 (pyridine nucleotide-disulphide oxidoreductase domain 1)
- RFC4 (replication factor C subunit 4)
- RPA1 (replication protein A1)
- RPL3L (ribosomal protein L3 like)
- RRM2B (ribonucleotide reductase regulatory TP53 inducible subunit M2B)
- RTEL1 (regulator of telomere elongation helicase 1)
- RYR1 (ryanodine receptor 1)
- RYR3 (ryanodine receptor 3)
- SMPX (small muscle protein X-linked)
- STIM1 (stromal interaction molecule 1)
- TERT (telomerase reverse transcriptase)
- TINF2 (TERF1 interacting nuclear factor 2)
- TLE6 (TLE family member 6, subcortical maternal complex member)
- TNNI3 (troponin I3, cardiac type)
- TNNT1 (troponin T1, slow skeletal type)
- TNNT2 (troponin T2, cardiac type)
- TP53 (tumor protein p53)
- TPM2 (tropomyosin 2)
- TPM3 (tropomyosin 3)
- TUBB8 (tubulin beta 8 class VIII)
- TYMP (thymidine phosphorylase)
- TYMS (thymidylate synthetase)
- UNC45B (unc-45 myosin chaperone B)
- VCL (vinculin)
- WEE2 (WEE2 oocyte meiosis inhibiting kinase)
- WRAP53 (WD repeat containing antisense to TP53)
- ZCCHC8 (zinc finger CCHC-type containing 8)
- ZFP36L2 (ZFP36 like 2 zinc finger CCCH-type)
- ZFTA (zinc finger translocation associated)
- ZP1 (zona pellucida glycoprotein 1)
- ZP2 (zona pellucida glycoprotein 2)
